Relations of Homo sapiens SLC7A5 in curated interaction databases, through Pathway Commons

SLC7A5 interacts with AAR2 (BioGRID) [PMID 28515276]; ACE2 (BioGRID) [PMID 34709727]; AFDN (BioGRID) [PMID 34079125]; AHR (BioGRID) [PMID 26944194]; ARF1 (BioGRID) [PMID 35844135]; ARF6 (BioGRID) [PMID 34079125]; ARL13B (BioGRID) [PMID 35844135]; ARL4C (BioGRID) [PMID 35844135]; ARNT (BioGRID) [PMID 26944194]; ATG9A (BioGRID) [PMID 34369648]; ATP1A1 (BioGRID) [PMID 35271311]; ATP1B3 (BioGRID) [PMID 35271311]; AURKB (BioGRID) [PMID 31586073]; B3GAT1 (BioGRID) [PMID 34079125]; BCAR1 (BioGRID) [PMID 33001583]; BET1 (IntAct/BioGRID) [PMID 29568061]; BIRC3 (BioGRID) [PMID 30948266]; BSG (BioGRID) [PMID 34709727]; C11orf52 (BioGRID) [PMID 34079125]; CAV1 (BioGRID) [PMID 34079125]; CAV2 (IntAct/BioGRID) [PMID 31980649]; CD9 (IntAct) [PMID 26686862]; CDC34 (BioGRID) [PMID 29564676]; CDC42 (BioGRID) [PMID 31871319]; CDC73 (BioGRID) [PMID 27462432].
SLC7A5 interacts with CFTR (IntAct) [PMID 36012204]; CHMP4C (BioGRID) [PMID 31586073]; CIT (BioGRID) [PMID 31586073]; CLDN4 (BioGRID) [PMID 36237976]; CLEC4D (BioGRID) [PMID 34709727]; CLEC4E (BioGRID) [PMID 34709727]; CLN6 (IntAct) [PMID 30177828]; COX8A (BioGRID) [PMID 34079125]; CXADR (BioGRID) [PMID 34079125]; CYLD (BioGRID) [PMID 27591049]; DIRAS3 (BioGRID) [PMID 34079125]; DNAJC5 (BioGRID) [PMID 33957083]; DNAJC5B (BioGRID) [PMID 33957083]; DPP4 (BioGRID) [PMID 34709727]; EBAG9 (BioGRID) [PMID 34079125]; EGFR (IntAct/BioGRID) [PMID 24189400]; EGLN3 (BioGRID) [PMID 26972000]; ELAVL1 (BioGRID) [PMID 19322201]; ELK1 (IntAct/BioGRID) [PMID 31980649]; ELOB (BioGRID) [PMID 31253590]; ELOVL5 (BioGRID) [PMID 34079125]; EP300 (BioGRID) [PMID 26944194, 33742100]; ERGIC1 (BioGRID) [PMID 34079125]; ESR1 (IntAct/BioGRID) [PMID 31527615]; ESR2 (BioGRID) [PMID 29509190].
SLC7A5 interacts with EZR (BioGRID) [PMID 34079125]; FHIP1A (IntAct) [PMID 34882091]; FLOT1 (BioGRID) [PMID 34079125]; FOLR1 (BioGRID) [PMID 34185411]; FURIN (BioGRID) [PMID 34709727]; GJA1 (BioGRID) [PMID 34079125]; GJD3 (BioGRID) [PMID 34079125]; H3C1 (BioGRID) [PMID 26944194]; H3C10 (BioGRID) [PMID 26944194]; H3C11 (BioGRID) [PMID 26944194]; H3C12 (BioGRID) [PMID 26944194]; H3C2 (BioGRID) [PMID 26944194]; H3C3 (BioGRID) [PMID 26944194]; H3C4 (BioGRID) [PMID 26944194]; H3C6 (BioGRID) [PMID 26944194]; H3C7 (BioGRID) [PMID 26944194]; H3C8 (BioGRID) [PMID 26944194]; H4C1 (BioGRID) [PMID 30804502]; H4C11 (BioGRID) [PMID 30804502]; H4C12 (BioGRID) [PMID 30804502]; H4C13 (BioGRID) [PMID 30804502]; H4C14 (BioGRID) [PMID 30804502]; H4C15 (BioGRID) [PMID 30804502]; H4C16 (BioGRID) [PMID 30804502]; H4C2 (BioGRID) [PMID 30804502].
SLC7A5 interacts with H4C3 (BioGRID) [PMID 30804502]; H4C4 (BioGRID) [PMID 30804502]; H4C5 (BioGRID) [PMID 30804502]; H4C6 (BioGRID) [PMID 30804502]; H4C8 (BioGRID) [PMID 30804502]; H4C9 (BioGRID) [PMID 30804502]; HDAC2 (BioGRID) [PMID 30737378]; HNRNPU (BioGRID) [PMID 22939629]; HOOK2 (IntAct) [PMID 34882091]; HRAS (IntAct/BioGRID) [PMID 30194290, 30639242]; HSPA1A (BioGRID) [PMID 32687490]; HSPA1B (BioGRID) [PMID 32687490]; HSPA7 (BioGRID) [PMID 32687490]; HSPA8 (BioGRID) [PMID 32687490]; IFITM1 (BioGRID) [PMID 34709727]; IFITM3 (IntAct/BioGRID) [PMID 30833792, 34709727]; IFT27 (IntAct) [PMID 27173435]; IRAK1 (IntAct/BioGRID) [PMID 25852190]; KCNK3 (IntAct) [PMID 36012204]; KRAS (IntAct/BioGRID) [PMID 30194290, 34079125]; LAMP1 (IntAct/BioGRID) [PMID 29568061, 34079125]; LAMP2 (BioGRID) [PMID 34079125]; LAMP3 (BioGRID) [PMID 34079125]; LAMTOR1 (BioGRID) [PMID 34079125]; LGALS9 (BioGRID) [PMID 31995728].
SLC7A5 interacts with LGR4 (BioGRID) [PMID 24639526]; LMAN1 (BioGRID) [PMID 34079125]; LOXL2 (BioGRID) [PMID 31409639]; LPCAT1 (BioGRID) [PMID 24981860]; LRRK2 (IntAct) [PMID 31046837]; LYN (BioGRID) [PMID 34079125]; MAP1B (BioGRID) [PMID 35777956]; MAP2K1 (IntAct/BioGRID) [PMID 31980649]; MAP3K15 (BioGRID) [PMID 24981860]; MAPK6 (BioGRID) [PMID 26972000]; MAPK7 (IntAct/BioGRID) [PMID 31980649]; MARCKS (BioGRID) [PMID 34079125]; MBOAT1 (IntAct/BioGRID) [PMID 26496610]; MEN1 (BioGRID) [PMID 35850772]; NCSTN (IntAct/BioGRID) [PMID 26496610]; NDRG1 (BioGRID) [PMID 35271311]; NEFM (BioGRID) [PMID 35271311]; NOS2 (BioGRID) [PMID 23438482]; NPC1 (BioGRID) [PMID 33144569]; NRAS (IntAct/BioGRID) [PMID 30194290]; OCLN (BioGRID) [PMID 34079125]; OCRL (IntAct) [PMID 25107275]; PAK1 (IntAct/BioGRID) [PMID 31980649]; PANX1 (BioGRID) [PMID 34079125]; PARD3 (BioGRID) [PMID 34079125].
SLC7A5 interacts with PARP16 (IntAct/BioGRID) [PMID 24981860]; PGRMC1 (BioGRID) [PMID 24981860]; PHB1 (BioGRID) [PMID 27025967]; PHLPP1 (BioGRID) [PMID 33397691]; PIH1D1 (BioGRID) [PMID 28515276]; PKHD1 (BioGRID) [PMID 34079125]; PLD3 (BioGRID) [PMID 35007762]; PLD4 (BioGRID) [PMID 35007762]; PLGRKT (IntAct) [PMID 29568061]; PMAIP1 (BioGRID) [PMID 32913203]; PRKCI (IntAct/BioGRID) [PMID 31980649]; PTRH2 (BioGRID) [PMID 29568061]; RAB11A (BioGRID) [PMID 34079125, 37232246]; RAB2A (BioGRID) [PMID 34079125]; RAB35 (BioGRID) [PMID 34079125]; RAB3B (BioGRID) [PMID 34079125]; RAB4A (BioGRID) [PMID 34079125]; RAB5A (BioGRID) [PMID 34079125]; RAB5C (BioGRID) [PMID 34079125]; RAB9A (BioGRID) [PMID 34079125]; RAC1 (BioGRID) [PMID 31871319]; RAC2 (BioGRID) [PMID 31871319]; RAC3 (BioGRID) [PMID 31871319]; RDX (BioGRID) [PMID 34079125]; RECQL4 (BioGRID) [PMID 29229926].
SLC7A5 interacts with RHOA (BioGRID) [PMID 31871319]; RHOB (BioGRID) [PMID 31871319, 34079125]; RHOC (BioGRID) [PMID 31871319]; RHOD (BioGRID) [PMID 31871319]; RHOF (BioGRID) [PMID 31871319]; RHOG (BioGRID) [PMID 31871319]; RHOH (BioGRID) [PMID 31871319]; RHOJ (BioGRID) [PMID 31871319]; RHOQ (BioGRID) [PMID 31871319]; RHOU (BioGRID) [PMID 31871319]; RHOV (BioGRID) [PMID 31871319]; RMC1 (IntAct/BioGRID) [PMID 33144569]; RND1 (BioGRID) [PMID 31871319]; RND2 (BioGRID) [PMID 31871319]; RND3 (BioGRID) [PMID 31871319]; RNF113A (BioGRID) [PMID 35819319]; RNF4 (BioGRID) [PMID 29180619]; RPN1 (BioGRID) [PMID 34079125]; RPN2 (BioGRID) [PMID 36168628]; RPS6KA2 (BioGRID) [PMID 31678930]; SEC61A1 (BioGRID) [PMID 24981860]; SLC16A1 (BioGRID) [PMID 24981860]; SLC38A1 (IntAct) [PMID 25561175]; SLC3A2 (IntAct/BioGRID/HPRD) [PMID 9829974, 30867591, 31160781, 35271311]; STX4 (BioGRID) [PMID 34079125].
SLC7A5 interacts with STX6 (BioGRID) [PMID 34079125]; STX7 (BioGRID) [PMID 34079125]; TBC1D32 (BioGRID) [PMID 32060556]; TES (BioGRID) [PMID 28378594]; TEX101 (IntAct/BioGRID) [PMID 30097533]; TGOLN2 (IntAct/BioGRID) [PMID 29568061, 35696571]; TMEM17 (IntAct/BioGRID) [PMID 26638075]; TMEM216 (IntAct/BioGRID) [PMID 26638075]; TMEM41B (BioGRID) [PMID 30352685]; TMEM63B (IntAct/BioGRID) [PMID 26496610]; TMPRSS11B (BioGRID) [PMID 34709727]; TMPRSS2 (BioGRID) [PMID 34709727]; TMX3 (BioGRID) [PMID 24981860]; TOMM22 (IntAct/BioGRID) [PMID 29568061]; TOP3B (BioGRID) [PMID 34709727, 35748872]; TP53 (BioGRID) [PMID 32807901]; TRIM25 (BioGRID) [PMID 29117863]; TRIM67 (BioGRID) [PMID 36215168]; TUBA1C (IntAct/BioGRID) [PMID 26496610]; UBE2O (BioGRID) [PMID 34921745]; VIRMA (BioGRID) [PMID 29507755]; ZDHHC5 (IntAct) [PMID 31402609]; ZFPL1 (BioGRID) [PMID 34079125]; ZRANB1 (BioGRID) [PMID 35944360].
SLC7A5 is in a complex with SLC3A2 (IntAct) [PMID 9751058, 14681455, 30867591, 33758168].